Organism: Drosophila melanogaster
Source: FlyEnrichr library GO Biological Process GeneRIF
Set type: genes linked to the term through PubMed papers that mention both

Genes (16):
- bnl (branchless)
- dpp (decapentaplegic)
- Hsp83 (Heat shock protein 83)
- Ilp2 (Insulin-like peptide 2)
- Ilp3 (Insulin-like peptide 3)
- Ilp5 (Insulin-like peptide 5)
- Ilp8 (Insulin-like peptide 8)
- Lgr3 (Leucine-rich repeat-containing G protein-coupled receptor 3)
- Mmp1 (Matrix metalloproteinase 1)
- p38a (p38a MAP kinase)
- pnt (pointed)
- Sod1 (Superoxide dismutase 1)
- Sod2 (Superoxide dismutase 2 (Mn))
- upd1 (unpaired 1)
- vn (vein)
- Vps16A (Vacuolar protein sorting 16A)

Set: regulation of growth rate (GO:0040009)
